microRNA set: regulation of cellular response to hypoxia (GO:1900037)
Species: Homo sapiens
Database: miEAA, GO Annotations mature

microRNAs (1):
hsa-miR-210-3p
